histone H2B acetyltransferase activity
Rattus norvegicus, Gene Ontology annotations

Catalysis of the reaction: acetyl-CoA + histone H2B L-lysine = CoA + histone H2B N6-acetyl-L-lysine.

Identifier: GO:0044013
Synonyms: H2B histone acetylase activity; H2B histone acetyltransferase activity; H2B histone lysine N-acetyltransferase activity
Parent terms: is a histone acetyltransferase activity
Aspect: molecular function
Evidence codes: ISO sequence orthology

Genes annotated directly (2):
- Ep300 (EP300 lysine acetyltransferase): enables, ISO
- Atf2 (activating transcription factor 2): enables, ISO
